Disease: X-linked recessive hypophosphatemic rickets
Species: Rattus norvegicus
Database: Rat Genome Database disease ontology annotations
Description: A rickets that has material basis in mutation in the CLCN5 gene on chromosome Xp11.22.
Identifier: DOID:0080353
Parent terms: is a X-linked recessive disease; is a Familial Hypophosphatemic Rickets
Evidence codes: ISO sequence orthology

Genes annotated directly (1):
- Clcn5 (Cl-/H+ antiporter 5): ISO from OMIM; ISO from ClinVar PMID:10469281
